microRNA set: L-proline biosynthetic process (GO:0055129)
Species: Homo sapiens
Database: miEAA, GO Annotations indirect mature

microRNAs (56):
- hsa-let-7b-5p
- hsa-let-7e-5p
- hsa-miR-1233-3p
- hsa-miR-1248
- hsa-miR-1253
- hsa-miR-129-1-3p
- hsa-miR-129-2-3p
- hsa-miR-2110
- hsa-miR-2355-5p
- hsa-miR-30a-5p
- hsa-miR-3150a-3p
- hsa-miR-3173-3p
- hsa-miR-34a-5p
- hsa-miR-3679-3p
- hsa-miR-377-5p
- hsa-miR-3912-5p
- hsa-miR-3919
- hsa-miR-4271
- hsa-miR-4300
- hsa-miR-431-5p
- hsa-miR-4468
- hsa-miR-450a-2-3p
- hsa-miR-4535
- hsa-miR-4690-3p
- hsa-miR-4725-3p
- hsa-miR-4776-5p
- hsa-miR-4797-5p
- hsa-miR-492
- hsa-miR-5007-5p
- hsa-miR-500b-3p
- hsa-miR-5591-5p
- hsa-miR-5685
- hsa-miR-6081
- hsa-miR-6086
- hsa-miR-6090
- hsa-miR-626
- hsa-miR-655-5p
- hsa-miR-659-5p
- hsa-miR-6726-5p
- hsa-miR-6763-5p
- hsa-miR-6773-3p
- hsa-miR-6780b-5p
- hsa-miR-6793-3p
- hsa-miR-6810-5p
- hsa-miR-6814-5p
- hsa-miR-6827-5p
- hsa-miR-6857-5p
- hsa-miR-6861-3p
- hsa-miR-6876-3p
- hsa-miR-6879-3p
- hsa-miR-6891-5p
- hsa-miR-920
- hsa-miR-924
- hsa-miR-92a-1-5p
- hsa-miR-92b-3p
- hsa-miR-940
